mRNA Editing: A to I Conversion
Rattus norvegicus, Reactome, Enrichment Map gene sets

Identifier: R-RNO-75064.1
Note: members projected from human orthologs

Genes (2):
Adar, Adarb1
